Organism: Macaca mulatta
Source: Gene Ontology annotations
Aspect: biological process
Evidence codes: IBA biological aspect of ancestor; IEA electronic annotation

Genes annotated directly (3):
- SLC28A2 (solute carrier family 28 member 2): involved in, IEA
- SLC29A2 (solute carrier family 29 member 2): involved in, IEA
- SLC28A3 (solute carrier family 28 member 3): involved in, IBA

GO term: purine nucleoside transmembrane transport
The process in which a purine nucleoside is transported across a membrane. A purine nucleoside is a purine base covalently bonded to a ribose or deoxyribose sugar.
Identifier: GO:0015860
Synonyms: purine nucleoside membrane transport
Parent terms: is a purine-containing compound transmembrane transport; is a nucleoside transmembrane transport
